acinar cell carcinoma
Homo sapiens, Alliance of Genome Resources disease annotations

A carcinoma that has material basis in abnormally proliferating cells, derives from spindle cells and/or derives from giant cells.

Identifier: DOID:3025
Synonyms: acinar carcinoma; acinar carcinomas; acinar cell adenocarcinoma; Acinar Cell Adenocarcinomas; Acinar Cell Carcinomas; Acinic Cell Adenocarcinoma
Parent terms: is a adenocarcinoma; is a malignant cystadenoma
Child terms with annotated genes: pancreatic acinar cell adenocarcinoma (2)
Evidence codes: IAGP association of genotype and phenotype

Associated genes (1):
- APC (APC regulator of Wnt signaling pathway): implicated, IAGP PMID:11891193

Further genes annotated to more specific terms (2):
- BRAF (B-Raf proto-oncogene, serine/threonine kinase)
- SRC (SRC proto-oncogene, non-receptor tyrosine kinase)
